Organism: Homo sapiens
Source: Harmonizome
Sets of genes/proteins extracted from pathway figures in research publications using optical character recognition, updated for 2024

CS, GAB2, GRB2, NF1 (PMC1820751__F3; Ras signaling pathway relays growth signals from activated growth factor receptors to the nucleus (Pathway Figure Optical Character Recognition, ))
GAL, LRRK2, NES, RHO, TP53 (PMC11361845__F5; Analysis of changes in the proteome and phosphoproteome according to DNK72 treatment in patient derived glioblastoma cells (Pathway Figure Optical Character Recognition, ))
ATM, CDK1, PLK1, WEE1 (PMC1899901__F6; A schematic model depicting the role of Artemis in the cellular response to IR (Pathway Figure Optical Character Recognition, ))
EIF4E, RHEB (PMC2597498__F4; TORrid affairs of viruses: effects of mammalian DNA viruses on the PI3K–Akt–mTOR signalling pathway (Pathway Figure Optical Character Recognition, ))
MYD88, TLR4, TNF (PMC11356930__F5; MEHTCMPs on intestinal flora (Pathway Figure Optical Character Recognition, ))
DAO, MKKS, MOK, MPI, POR (PMC2575612__F4; Inter-individual mRNA expression variances in the mitogen-activated protein kinase (MAPK) signaling pathway in rheumatoid arthritis (RA) compared with normal control (NC) (Pathway Figure Optical Character Recognition, ))
APAF1, BAX, CASP9, FAS (PMC2561962__F1; Ischemia induces cell death by several distinct pathways, and Hsp70 reduces all of these (Pathway Figure Optical Character Recognition, ))
CDC25A, CXCR4, HMGB1, STAT3, ZEB1 (PMC11019658__F1; Mechanistically, DHM inhibits tumour cell proliferation (Pathway Figure Optical Character Recognition, ))
CUL3, KEAP1, MAF, RXRA, VDR (PMC10889780__F9; Putative roles of glutathione and AP-1 in the cooperation between VDDs and Nrf2 activators in inducing differentiation of AML cells (Pathway Figure Optical Character Recognition, ))
ADO, ASL, CFTR (PMC2696130__F3; Liquid Movement Across the Surface Epithelium of Large Airways (Pathway Figure Optical Character Recognition, ))
AR, TXNDC5 (PMC11019510__F5; Role and mechanism of TXNDC5 in disease progression (Pathway Figure Optical Character Recognition, ))
BDNF, FOXO1, G6PD, NOX4, SOD2, UCP2 (PMC10779133__F3; Signaling functions of KBs and KD for anti-apoptosis, antioxidant defense, and epigenetic and post-translational modifications (Pathway Figure Optical Character Recognition, ))
ARR3, EGFR, FYN, GRB2 (PMC2610675__F6; Arrestin-3 is essential for the activation of Fyn by the luteinizing hormone receptor (LHR) in MA-10 cells (Pathway Figure Optical Character Recognition, ))
ATF1, CDK2, GDNF, GFRA1, GRB2, RET (PMC2904914__F2; Glial cell line-derived neurotrophic factor can signal through a Ras-induced pathway in SSCs (Pathway Figure Optical Character Recognition, ))
CDH1, IL6, IL6R, SOCS3, STAT3 (PMC10239240__F5; Mettl3 Mediated m6A Methylation Involved in Epithelial-Mesenchymal Transition by Targeting SOCS3/STAT3/SNAI1 in Cigarette Smoking-Induced COPD (Pathway Figure Optical Character Recognition, ))
FER, GLO1, MAPK9, PGAP1, PLD1, ROS1 (PMC10873884__F3; Different self-incompatibility systems (Pathway Figure Optical Character Recognition, ))
COQ2, COQ3, COQ5, COQ6, COQ7 (PMC1832150__F1; CoQ10biosynthetic pathway with eight known biosynthetic enzymes denoted as COQ1-8 (Pathway Figure Optical Character Recognition, ))
ACE, ACE2, AGT (PMC2667944__F1; Angiotensin converting enzyme 2 in the brain (Pathway Figure Optical Character Recognition, ))
C2, C6, PC, TG (PMC10243112__F7; Machine Learning Reveals Lipidome Remodeling Dynamics in a Mouse Model of Ovarian Cancer (Pathway Figure Optical Character Recognition, ))
METTL14, TLR4, YTHDF2 (PMC11006178__F12; Proposed schematic model of METTL14 in TLR4-mediated innate immunity and promoting CSFV replication (Pathway Figure Optical Character Recognition, ))
ACE2, CPE, DBP, PC (PMC11355432__F7; Proposed model for the protective mechanism of CPE against CKD-induced HAS (Pathway Figure Optical Character Recognition, ))
LACRT, LPA, MTOR, SDC1, STIM1 (PMC1761701__F10; Proposed model of lacritin mitogenic signaling pathway lacritin signaling suggested by data outlined in the text (Pathway Figure Optical Character Recognition, ))
BAX, FADD, RAN, TRADD (PMC1698524__F5; Model linking HSP70 induction to p33ING1b-induced apoptosis (Pathway Figure Optical Character Recognition, ))
FYN, PCGF5, PTPN2 (PMC2681728__F8; Proposed model of the role of p47 in E (Pathway Figure Optical Character Recognition, ))
ABCB1, FZD1, MSC, RUNX2 (PMC10813482__F1; DNA modification of MSCs in SONFH (Pathway Figure Optical Character Recognition, ))
APC, DCX, GC, PTEN (PMC3222852__F2; GSK3 is a key regulator of axon growth and branching (Pathway Figure Optical Character Recognition, ))
BDNF, BNIP3, GSDMD, NLRP3, SIRT1 (PMC11210699__F3; Therapeutic effects of baicalin and baicalein (Pathway Figure Optical Character Recognition, ))
FASN, PFKFB3, PHGDH, PRMT1 (PMC10982647__F8; Metabolic rewiring mechanisms in drug-resistant breast cancer cells (Pathway Figure Optical Character Recognition, ))
ATF2, DAO, FANCC, IRF9, SMAD7, STAT1 (PMC2678983__F4; IFN-gamma signaling pathway (Pathway Figure Optical Character Recognition, ))
ACY1, CNTF, MTOR (PMC1817809__F2; AMPK integrates nutrient and hormonal signals to regulate food intake and energy balance (Pathway Figure Optical Character Recognition, ))

Collection: PFOCR Pathway Figure Associations 2024
